normalvariation
Homo sapiens, Harmonizome dataset GAD High Level Gene-Disease Associations

Set type: disease
Association: gene-disease associations curated from genetic association studies
Measurement: genetic association by data aggregation from genome-wide association and other genetic association studies

Genes (457):
HLA-B, HLA-DRB1, HLA-A, HLA-DQB1, ABCB1, TNF, PON1, HLA-C, IL6, CYP2C19, KIR2DS4, IL10, KIR2DL2, ACE, KIR2DL5A, TGFB1, GSTT1, IL1B, CYP2D6, MTHFR, KIR2DS1, KIR2DS5, GSTM1, KIR2DL3, ITGB3,
IL1RN, HLA-DQA1, KIR2DS3, CYP3A4, IL4, KIR3DL1, CYP1A1, CYP2C9, KIR3DL2, ABO, KIR2DS2, KIR2DL1, TPMT, KIR2DL4, KIR3DS1, IL1A, ACTN3, NAT2, CYP2A6, CYP1A2, IL4R, APOB, GSTP1, KIR3DL3, VDR,
IL1R1, IFNG, IL2, GSTA1, IL12A, ITGA2, AR, CYP3A5, HHIP, PPARG, ITGA2B, NOS3, SERPINE1, CYP17A1, PPARGC1A, TYR, CYP2B6, IGF1, ESR1, CCR2, ADRB3, CYP1B1, SLC45A2, SLCO1B1, NQO1,
HLA-DPB1, CYP2E1, IGF2, BRCA1, ALAD, ADRB2, UGT1A3, GYPA, PPARA, CYP2C8, RHCE, GP1BA, LDLR, ADGRG6, MICA, BCHE, APOA5, LPL, MBL2, ABCC2, IRF4, NR1I2, CXCL12, RHD, CETP,
NOS2, TLR4, MC1R, DNASE1, OGG1, COMT, XRCC1, HFE, H1-3, COL1A2, BDNF, CKM, SLC22A4, CYP3A7, FCGR2A, P2RY12, COL1A1, BMP6, AGT, TRIP11, TNFRSF1A, IL6R, NPY, CDK6, HLA-G,
EFEMP1, HBB, CD109, HMGA2, APOA1, SPARC, AMPD1, ACADM, FCGR3A, DRD2, DRD4, TP53, OCA2, CCR5, BRCA2, F2, NR3C1, SLC6A4, UCP3, GJB2, IMPDH2, GSTM3, MAOA, RETN, PPARD,
HNMT, MC4R, FGB, UGT1A9, PPARGC1B, EPHX1, AGTR1, SLC6A3, CRP, FUT2, NFKB1, SPP1, POMC, CAPN10, LIPC, TAS2R38, CXCL8, SELE, FABP4, TYMS, DPYD, UGT1A1, HTR1A, LRPAP1, MMP1,
UGT2B7, CYP19A1, MTRR, MSTN, ALDH2, ADRA2A, BDKRB2, LTA, PLAT, FADS1, CBS, SRD5A2, AGRP, IGFBP3, FMO3, FUT3, F5, HTR2A, GSTO1, GSTO2, HNF4A, ATP10D, HRH2, PALM2AKAP2, GJA1,
SORT1, ELOVL2, IL12RB2, HDC, MGP, CPNE7, SERPINA1, PCSK2, PKNOX1, RAET1L, RAET1E, UCP2, DOT1L, P2RY1, ACHE, ABCC3, PEMT, EPAS1, TNFRSF11B, ETFDH, MT4, IGF2-AS, CYP2A13, MTR, VWF,
SFTPA1, CES2, GSTA2, CD209, HMGCR, TP73, TNFRSF11A, PHOX2B, IGF2R, CYP11B2, RAP1GDS1, AANAT, NR3C2, GCLC, GPX3, GPX2, F9, GPX4, EGFR, HPSE, TNFRSF6B, RPS19, ATP2B1, DCK, IAPP,
TLR9, GHSR, RGS4, ABCB11, TLR2, PLCD3, DLK1, XRCC2, S100B, SUPT3H, MIF, SLC22A2, SOCS2, CNTFR, GMPS, CYP2S1, EGF, IGKV@, DAOA, FAS, NAT1, ESR2, PAH, NFKBIA, GHRHR,
GPX1, NCOA3, FANCA, A2M, PAPOLA, TNFRSF14, TNFRSF17, ADRB1, AHRR, GUSB, HLA-DMB, APOBEC3B, IRF1, SLC2A1, DEFB1, PROC, TNFRSF18, TNFRSF19, SLC22A1, ULBP1, ULBP3, ALOX5, ULBP2, HSPD1, CCND1,
F8, XRCC3, CD40, HPRT1, TNFRSF1B, GGT1, SCMH1, FGF5, SHBG, SLC19A1, TNFRSF21, SLC22A5, GRIK2, HMGB1, TNFRSF25, CYP3A43, ERCC1, CELSR2, HLA-DMA, ERCC5, CLEC4M, APOC3, APOC1, IGHG1, GNB3,
ANPEP, POLG, RNASE2, ITPA, GRM5, NPR3, ADAMTS17, ACADL, ACADS, CD36, DBH, DRD3, NRG1, ICAM1, LPA, TNFRSF10A, PRCP, GGH, AQP1, TNFRSF10D, TNFRSF10B, MT2A, NHERF1, GP6, HTR2C,
EDN1, SLC14A2, SLC14A1, HP, APOM, APOE, EDNRA, GP1BB, XPC, GNA12, ABCG2, CNTF, NGFR, TNXB, CXCR2, TNFRSF10C, CYP2J2, TFAM, MCM8, F13A1, MT1A, GHR, ASIP, SLITRK1, GABPB2,
HLA-E, HSPA1L, IMPDH1, AHR, FZD3, IHH, DMD, PROS1, MTTP, LRP2, BGLAP, SLC16A1, NUDT1, SULT1A1, C8A, ADH1B, ADH1C, HMGA1, FABP2, HK3, CARTPT, KCNMB1, PECAM1, TBX2, MUC5B,
NCOR2, FAM3C, MC3R, UGT1A7, UGT1A6, UGT1A4, PON3, FOXA2, FOXA3, EXT1, KRT20, TCF7L2, TNFSF14, LEPR, ATXN3, SGPP1, CASR, CCL5, CAT, RELB, REL, HLA-DRB3, BCAT1, MPO, PRDM15,
BMP2, PTGS1, PTGS2, XPA, MYLK, RXRB, RXRA, SH3GL3, PMCH, FOLH1, COL2A1, VEGFA, SOD2, IL18, CX3CR1, REN, RELA, SFTPD, BAAT, F7, TNFRSF4, TNFRSF9, TNFRSF8, PLAG1, TOR1A,
NPY1R, SFRP4, G6PD, CSNK1E, NFKB2, FOS, LEP
